Organism: Homo sapiens
Source: GeneSigDB
Tissue: Stem Cell
Study organism: Human
Platform: affy_U133A
Source paper: PMID 16636670, Table21

Genes (45):
HNRNPA0, GCSH, BIN1, METRN, NR2F6, BIRC5, HNRNPL, SKP2, ADAM15, LY6E, KCNQ2, CTSC, MLEC, PEBP1, KIF20A, ATP5F1D, EFEMP1, LAMP1, PTBP1, MAP2K2, TMEM97, ARRB2, TMED2, DLGAP5, MCCC2,
LAPTM4B, CCNB1, UCP2, RP11-118B22.3, SIGMAR1, CLN3, SPINK5, PDCD4, POLD1, TMEM14A, PEG10, MTARC1, LSM2, ANAPC5, PARP1, CANX, CDKN3, MRPS12, DLEU1, GLUL

Signature: StemCell_Pramoonjago06_50genes_DownRegulated
Table 2. The 50 probe sets detecting the greatest degree of transcript downregulation with Sox4 RNA interference knockdown in ACC3 cells
